Lung NCI-H23 BTO:0003238 P003198
Homo sapiens, Enrichr library ProteomicsDB 2020

Set type: proteins with high abundance in a cell line or tissue by mass spectrometry
Resource: https://www.proteomicsdb.org/

Genes (304):
FNDC3B EVI5 DHX34 HSPD1 FBXO44 NRDC ATL2 HINT2 APMAP CPNE1 DFFA FBXO11 COX20 PPM1G CDO1 ACSL3 SACK1D DNLZ IPO7 TAF4 XRCC6 CPNE8 PROX1 CTTN PARP1
ANP32A CCT4 TRIP13 SLC25A3 ISYNA1 UBE2C SLC25A13 RDH14 TMCO1 GDI1 NAP1L1 UBE2V1 TCHH LETM1 PPIC REST PRTFDC1 GLO1 THEM4 KDELR3 GSTP1 PISD TPI1 PPP1CA LTA4H
AIFM1 DCD SNX12 ITGA5 RUVBL1 RGL2 PFDN2 PUF60 TIAM1 HSPA9 ERP29 SSR1 ERGIC2 C9orf43 BARD1 PHF12 STIP1 PEX13 CHRAC1 PMS1 IL6ST SLC25A6 PROCR CSPP1 BCOR
ANXA5 PDIA4 HSD17B10 PUS7 LMAN2 TNRC6C MCM2 FKBP10 PCYOX1L PFDN6 ANTXR2 ATP5F1A PPDPF NOL3 PRDX4 PTGES ERO1B KDM6A CLDN1 POR FCER1G UBA1 ECH1 PSME2 LMAN2L
LRPPRC IARS2 NUP155 IKBIP AIP HSPB1 NUDT21 YWHAZ HEXIM1 ALDH7A1 SLC25A32 ANXA1 PLD3 TTF2 SSBP1 TMEM205 POP1 PDCD6 THNSL1 EPC1 THAP2 CCDC126 TUBB SERPINH1 AGPS
POFUT2 TTC21B TPCN1 HADHA CKAP4 XPO1 CNPY2 DUSP23 NOMO2 PDIA6 VMP1 EDEM3 BASP1 NCSTN GET1 TMPO RAB2A PAM16 PDE4D TUBB3 ZBTB2 TUSC3 EMC1 ACTG1 SFXN1
ATIC HSF1 CORO1B ESYT1 PON2 GABARAPL1 EML4 HYOU1 ATG7 CCT2 TBX3 LATS1 SLC23A2 NAB2 FKBP4 TOMM70 PEDS1 RAB7A ADAT1 FAF2 AGTRAP RLF PRDX6 CPS1 LMAN1
SREBF2 HAPLN1 ITGAV TBCA USP14 ARPC4 EEF1D SPR INPP5F ANKFY1 CAPZA2 RPN1 SUMO1 PSEN1 CBR3 FHIP1A STARD13 PPIA MAPKAP1 GTF2I ACOT13 DNM1L LYST PFDN5 TBC1D8B
LMTK2 TRAP1 AK2 ARMC10 SYNJ2BP POP5 PPOX PBLD ECE1 KTN1 HSD17B11 RDH10 NCLN MAPRE1 HSD17B4 MCL1 RUVBL2 PTPRF IPO4 FAAP100 CBFA2T2 ZBTB10 KPNA3 TIMCC PDIA3
MDH2 PFDN4 SSR4 GAPDH RAB39A MAST2 GSS EPB41L4B ACP1 UBE3B RAB3D NAA25 USP40 DTYMK FKBP9 LARP6 KDELR2 PCYOX1 ANP32E CANX PVR PTMS BET1 PARK7 CASZ1
PYGM MRPL44 PLXNA2 TAB3 ACAP1 CYB5B GTF2IRD1 GGCX AAAS TAGLN2 KDELR1 PITPNM1 GOLT1B PHF21A MANSC1 CKMT1B TRERF1 HSPA8 ATP5F1B NQO1 PLTP TMED9 CAND1 CPT1A SNX14
LDHB SNX3 PTBP1 FKBP2 HERC4 KPNA2 HADHB NDEL1 TXNDC15 SUMO2 MT-CO2 MIMS2 IPO9 TXNRD1 ARHGAP39 IGF1R GMPS UTS2 AHDC1 ITGB8 ITGB1 POLI LRPAP1 TUSC2 ISCA1
TOMM34 SIK2 LANCL1 COLGALT1
